proline transport (GO:0015824)
Drosophila melanogaster, FlyEnrichr library GO Biological Process GeneRIF Predicted zscore

Set type: genes predicted for the term from their co-expression with genes already linked to it

Genes (12):
cnk, Sos, Nup153, DIP2, mld, pds5, POSH, Polr2A, enok, Girdin, disp, hop
